Organism: Homo sapiens
Source: miEAA, NPInter mature

microRNAs (8):
hsa-miR-212-5p, hsa-miR-96-5p, hsa-miR-182-3p, hsa-miR-133b, hsa-miR-1271-3p, hsa-miR-876-5p, hsa-miR-362-5p, hsa-miR-3167

microRNA set: AC114755.2
